Organism: Homo sapiens
Source: ChEA3 tissue library, heart
Content: genes co-expressed with the factor in samples of this tissue

Co-expressed genes (300):
LIME1, RFNG, ZYX, GPR108, NAT9, MYDGF, B4GALT2, ENTREP3, B3GAT3, HCN3, EFEMP2, PDLIM7, MAN1B1, MGAT4B, MARVELD1, YKT6, TPD52L2, CLBA1, LZTR1, PYCR1, TMED9, TRAPPC14, BOK, GBA1LP, SCAMP4,
SGSH, KIFC2, SLC75A1, ZDHHC8, TMEM214, IDUA, SPRN, MAPK7, ARFIP2, YIF1B, SIRT7, SMG9, GFUS, SPHK2, AKT1S1, FBXL6, DAP, PLOD3, RPN2, INF2, HPS1, FKBPL, AP5Z1, GIPC1, ARL16,
TRAF7, ZMYND19, MANBAL, TRIM46, RIC8A, LMF2, SLC35B2, PLXNA3, CDC42EP1, VAT1, FBXW9, AP2S1, SLC39A7, NCKAP5L, AIFM3, LBHD1, THY1, FADS2, IFI27L1, PRAF2, ADAMTS10, MOGS, TP53I3, CLSTN1, GRINA,
NCS1, GMPPA, MRC2, HDAC10, PGLS, DXO, HDAC7, DBN1, MYL5, CCDC78, GBA1, TM6SF2, ZNF408, NAGLU, ATP13A1, NAGK, GANAB, BCAP31, C11orf24, UBE2Z, TRMT2A, ATP13A2, DCTD, DHCR7, CLPTM1L,
ARSA, NDST1, PPIB, PDIA3, ZNF815P, LRRC42, CENPT, RP4-740C4.5, CCDC154, LIMK2, MEGF6, B4GALT7, TCTN3, CDK5, FCHSD1, RP4-800G7.2, CNN2, APMAP, ARF4, MICAL1, TMEM208, STK36, SRM, GLMP, SLC52A2,
SWI5, DUSP14, VKORC1, HSF2BP, PFN1, TEX22, SLC35C1, PABPC1L, TADA3, WDR46, LMAN2, BAX, ABHD4, GLT8D1, ZNF668, SIGMAR1, PPME1, DDOST, KDELR1, S100A11, ERGIC3, KLHL17, ARHGDIA, TMEM184B, CREB3L1,
ZDHHC16, LSS, TPST1, NCDN, PIAS3, PLK3, RASSF7, ARPC3, EPS8L2, MUC1, PRPS1, KLF16, SDC1, MMP2, DNASE2, PPP1R18, SUMF2, DPM2, UCHL1, CLCN7, NCSTN, BCL2L2-PABPN1, COLGALT1, MTG1, SCARF2,
NCLN, C8orf58, PYCR3, EDEM2, RPL29P19, SEC13, PI4K2A, CFAP119, RBCK1, ITPA, GRN, PDLIM2, GPR137, TEKTIP1, FKBP10, ACLY, GALNT10, TMED3, B4GALT3, CANT1, FAM50A, PHF23, TOB2P1, GALNS, DPAGT1,
ADAM12, DGKQ, SDF4, GPAT4, PIDD1, EIF4EBP1, CD99, SSR2, SLC35B3, CCDC24, AP1S1, SYDE1, CLIP3, RABL2B, ABHD12, DDR1, PRSS53, CTTN, EXT2, ITGB5, SEC61A1, LRP10, CBLN3, TSSK6, FBLIM1,
S100A16, CNN3, FSCN2, TAGLN, KCTD5, EMP3, MMP14, SLC66A1, ITGBL1, ERCC2, ELOVL1, PLPPR2, ZNF425, CTIF, SQLE, ZFPL1, LRRC56, BGN, CUTA, FAM53A, FTSJ1, G6PC3, SLC38A12, PTDSS2, GARS1,
GSS, PIGV, ARMC12, ADAMTS13, GTF2H4, SLC39A6, LTBP2, TRPC4AP, PXDC1, PANO1, TAX1BP3, ANO10, ABL1, SHBG, BSDC1, TP53, SLC12A9, CBS, TIMP2, SAXO4, STIMATE, P3H3, RP1-130H16.18, TRIP6, LRRC46,
PLIN3, CTPS1, DNAL4, RHBDL1, ATP6AP1, AGAP3, ISY1-RAB43, NAGPA, PJVK, SKIC2, ANXA5, CD276, TBC1D9B, CYB561D1, LIMA1, SNX33, REEP4, FAP, TFE3, ACTN1, RNPEP, BAIAP2L2, IFI27L2, LOXL1, RP11-426L16.10

Transcription factor: ZGLP1 (zinc finger GATA like protein 1)
